pollen tube
Homo sapiens, Harmonizome dataset COMPARTMENTS Text-mining Protein Localization Evidence Scores

A tubular cell projection that is part of a pollen tube cell and extends from a pollen grain. (Gene Ontology, GO_0090406)

Set type: cellular component
Association: protein-cellular component associations from automated text-mining of biomedical literature
Measurement: association by text-mining

Genes (27):
AGPS, RAB11B, RAB43, CYS1, ARHGAP18, STARD13, YKT6, ARHGAP1, RAB2A, CYTH1, PPA1, SERPINA4, PIK3C2A, PPP1R12A, PFN4, PFN2, AKT1, PFN1, DECR1, PYGB, PYGL, PYGM, GSN, LAP3, MDH2,
MDH1, NSF
